Organism: Aspergillus nidulans FGSC A4
Source: Gene Ontology annotations
Aspect: cellular component
Evidence codes: IEA electronic annotation

Genes annotated directly (2):
- nbp35 (Fe-S cluster-binding ATPase): part of, IEA
- ANIA_04304 (monothiol glutaredoxin GRX5): part of, IEA

Further genes annotated to more specific terms (6):
- tah18 (NAPDH-dependent diflavin reductase)
- acpA (acyl carrier protein)
- ANIA_01407
- nar1
- cia1
- ANIA_01528 (MET18/MMS19 family protein)

GO term: iron-sulfur cluster assembly complex
A protein complex capable of assembling an iron-sulfur (Fe-S) cluster.
Identifier: GO:1990229
Parent terms: is a protein-containing complex; part of cytoplasm
Child terms with annotated genes: cytosolic [4Fe-4S] assembly targeting complex (5); mitochondrial [2Fe-2S] assembly complex (1); cytosolic [4Fe-4S] assembly scaffold complex (1)
